Relations of Homo sapiens BSCL2 in curated interaction databases, through Pathway Commons

BSCL2 interacts with ABHD16A (BioGRID) [PMID 33961781]; ADIPOR1 (BioGRID) [PMID 33961781]; AGR2 (BioGRID) [PMID 30575818]; ANKRD46 (IntAct/BioGRID) [PMID 32296183]; ARL6IP1 (BioGRID) [PMID 33961781]; ARV1 (BioGRID) [PMID 33961781]; ASIC4 (IntAct/BioGRID) [PMID 28514442, 33961781]; ATAD1 (BioGRID) [PMID 26186194, 33961781]; ATP6V0C (BioGRID) [PMID 33961781]; ATXN3 (IntAct) [PMID 32814053]; B4GALNT2 (IntAct/BioGRID) [PMID 32296183]; B4GAT1 (IntAct/BioGRID) [PMID 28514442, 33961781]; BMP10 (IntAct/BioGRID) [PMID 32296183]; C3orf52 (BioGRID) [PMID 33961781]; CANX (BioGRID) [PMID 17387721]; CAPN10 (IntAct) [PMID 32814053]; CD226 (BioGRID) [PMID 33961781]; CD47 (IntAct/BioGRID) [PMID 26186194, 28514442]; CEP164 (BioGRID) [PMID 33961781]; CEP170 (IntAct) [PMID 35709258]; CERS5 (BioGRID) [PMID 33961781]; CERS6 (BioGRID) [PMID 33961781]; CHPT1 (IntAct/BioGRID) [PMID 26186194, 28514442, 33961781]; CHRNA4 (BioGRID) [PMID 33961781]; CHRNB2 (BioGRID) [PMID 33961781].
BSCL2 interacts with CLDN19 (IntAct/BioGRID) [PMID 32296183]; CLDND1 (BioGRID) [PMID 33961781]; CLRN2 (BioGRID) [PMID 33961781]; CMTM7 (IntAct/BioGRID) [PMID 32296183]; COPS3 (IntAct) [PMID 32814053]; CPEB2 (BioGRID) [PMID 22157746]; CPEB4 (BioGRID) [PMID 33961781]; CXCL9 (IntAct/BioGRID) [PMID 32296183]; CYSRT1 (IntAct/BioGRID) [PMID 32296183]; DEGS1 (BioGRID) [PMID 33961781]; DEPDC1 (BioGRID) [PMID 33961781]; DEPDC1B (BioGRID) [PMID 33961781]; DERL1 (BioGRID) [PMID 33961781]; DGAT1 (BioGRID) [PMID 33961781]; DNAJC13 (IntAct/BioGRID) [PMID 26186194, 28514442, 33961781]; DNAJC14 (BioGRID) [PMID 33961781]; DNAJC30 (BioGRID) [PMID 33961781]; EBP (IntAct/BioGRID) [PMID 28514442, 33961781]; ELOVL4 (BioGRID) [PMID 33961781]; ELOVL5 (BioGRID) [PMID 33961781]; ENDOD1 (BioGRID) [PMID 33961781]; ERGIC3 (BioGRID) [PMID 26186194]; ERMP1 (IntAct/BioGRID) [PMID 32296183]; ETV3 (BioGRID) [PMID 33961781]; FADS1 (BioGRID) [PMID 33961781].
BSCL2 interacts with FAM20B (IntAct/BioGRID) [PMID 32296183, 33961781]; FITM2 (BioGRID) [PMID 33961781]; FLVCR1 (BioGRID) [PMID 33961781]; FUT4 (BioGRID) [PMID 33961781]; FUT8 (BioGRID) [PMID 33961781]; GABARAPL1 (IntAct/BioGRID) [PMID 32296183]; GABRA6 (IntAct/BioGRID) [PMID 28514442, 33961781]; GABRE (IntAct/BioGRID) [PMID 26186194, 28514442, 33961781]; GABRG2 (IntAct/BioGRID) [PMID 28514442, 33961781]; GJC1 (BioGRID) [PMID 33961781]; GLRA2 (IntAct/BioGRID) [PMID 26186194, 28514442, 33961781]; GMCL1 (IntAct/BioGRID) [PMID 32296183, 33961781]; GOLT1B (BioGRID) [PMID 33961781]; GOSR1 (BioGRID) [PMID 33961781]; GP9 (BioGRID) [PMID 33961781]; GPR89A (BioGRID) [PMID 26186194, 33961781]; GPR89B (BioGRID) [PMID 26186194, 33961781]; GPRC5C (BioGRID) [PMID 33961781]; HACD2 (BioGRID) [PMID 33961781]; HAS3 (BioGRID) [PMID 33961781]; HDGFL3 (IntAct/BioGRID) [PMID 26186194, 28514442]; HLA-C (BioGRID) [PMID 33961781]; HLA-G (BioGRID) [PMID 33961781]; HMOX1 (BioGRID) [PMID 33961781]; HNRNPL (BioGRID) [PMID 28611215].
BSCL2 interacts with HOXA1 (IntAct/BioGRID) [PMID 32296183]; HTR3A (IntAct/BioGRID) [PMID 28514442, 33961781]; HTR3B (BioGRID) [PMID 33961781]; ICAM2 (BioGRID) [PMID 26186194]; IFRD1 (BioGRID) [PMID 33961781]; IGSF8 (BioGRID) [PMID 33961781]; IL20RB (BioGRID) [PMID 26186194]; INKA1 (IntAct) [PMID 32814053]; KIAA2013 (BioGRID) [PMID 26186194, 33961781]; KRTAP6-3 (BioGRID) [PMID 32296183]; LAT (IntAct/BioGRID) [PMID 32296183]; LDAF1 (BioGRID) [PMID 33961781]; LHFPL1 (BioGRID) [PMID 33961781]; LHFPL6 (BioGRID) [PMID 33961781]; LMBRD2 (BioGRID) [PMID 33961781]; LRRC8A (BioGRID) [PMID 33961781]; MALL (IntAct/BioGRID) [PMID 32296183]; MANEA (BioGRID) [PMID 33961781]; MBTPS2 (BioGRID) [PMID 33961781]; MCOLN3 (BioGRID) [PMID 26186194]; METTL15 (BioGRID) [PMID 33961781]; MFSD12 (BioGRID) [PMID 33961781]; MFSD5 (BioGRID) [PMID 33961781]; MFSD8 (BioGRID) [PMID 33961781]; MSMO1 (BioGRID) [PMID 33961781].
BSCL2 interacts with MTX1 (BioGRID) [PMID 33961781]; MTX3 (BioGRID) [PMID 33961781]; NEK6 (BioGRID) [PMID 33961781]; NSG1 (IntAct/BioGRID) [PMID 25416956, 32296183]; NSUN3 (BioGRID) [PMID 33961781]; NUS1 (BioGRID) [PMID 33961781]; OLFM4 (IntAct/BioGRID) [PMID 32296183]; OPTN (IntAct) [PMID 32814053]; ORMDL2 (BioGRID) [PMID 33961781]; ORMDL3 (BioGRID) [PMID 33961781]; PCDHAC1 (BioGRID) [PMID 33961781]; PCDHB3 (BioGRID) [PMID 33961781]; PCDHGB5 (BioGRID) [PMID 33961781]; PECAM1 (IntAct) [PMID 32814053]; PEX16 (BioGRID) [PMID 33961781]; PGAP4 (BioGRID) [PMID 33961781]; PHB1 (BioGRID) [PMID 27025967]; PLEKHF2 (IntAct/BioGRID) [PMID 25416956]; PLIN1 (BioGRID) [PMID 30940487]; POM121 (IntAct/BioGRID) [PMID 26186194, 28514442, 33961781]; POM121C (BioGRID) [PMID 26186194, 28514442, 33961781]; RHBDD1 (BioGRID) [PMID 33961781]; RHBDD3 (BioGRID) [PMID 33961781]; RHBDF2 (BioGRID) [PMID 33961781]; RNF121 (BioGRID) [PMID 33961781].
BSCL2 interacts with RPRM (IntAct/BioGRID) [PMID 32296183]; RTP2 (BioGRID) [PMID 33961781]; SC5D (BioGRID) [PMID 26186194, 33961781]; SCAMP1 (BioGRID) [PMID 33961781]; SCAMP2 (BioGRID) [PMID 26186194]; SCAMP4 (BioGRID) [PMID 33961781]; SERP1 (IntAct/BioGRID) [PMID 32296183]; SERP2 (IntAct/BioGRID) [PMID 32296183]; SFTPC (IntAct/BioGRID) [PMID 32296183]; SGCA (BioGRID) [PMID 33961781]; SHISA3 (BioGRID) [PMID 33961781]; SKIC8 (IntAct) [PMID 32814053]; SLC25A17 (BioGRID) [PMID 33961781]; SLC25A24 (BioGRID) [PMID 33961781]; SLC25A46 (BioGRID) [PMID 33961781]; SLC25A51 (BioGRID) [PMID 33961781]; SLC33A1 (BioGRID) [PMID 33961781]; SLC35B2 (IntAct/BioGRID) [PMID 26186194, 28514442, 33961781]; SLC35F1 (BioGRID) [PMID 33961781]; SLC35F2 (BioGRID) [PMID 33961781]; SLC39A3 (IntAct/BioGRID) [PMID 26186194, 28514442, 33961781]; SLC49A4 (BioGRID) [PMID 33961781]; SMIM3 (IntAct/BioGRID/HPRD) [PMID 16189514, 25416956, 32296183]; SMLR1 (IntAct/BioGRID) [PMID 25416956]; SOCS4 (IntAct) [PMID 32814053].
BSCL2 interacts with SPAG8 (IntAct) [PMID 32814053]; SPMIP9 (IntAct/BioGRID) [PMID 32296183]; SPTLC2 (BioGRID) [PMID 33961781]; ST7 (BioGRID) [PMID 33961781]; STARD3 (BioGRID) [PMID 33961781]; STRIT1 (IntAct) [PMID 32296183]; STUB1 (IntAct) [PMID 32814053]; SUN1 (BioGRID) [PMID 33961781]; SUN2 (BioGRID) [PMID 33961781]; SUZ12 (BioGRID) [PMID 27634302]; SYP (BioGRID) [PMID 33961781]; TAOK2 (BioGRID) [PMID 33961781]; TAP1 (BioGRID) [PMID 33961781]; TGOLN2 (BioGRID) [PMID 35696571]; TICAM2 (BioGRID) [PMID 33961781]; TIMELESS (BioGRID) [PMID 33961781]; TLCD1 (BioGRID) [PMID 33961781]; TLR9 (BioGRID) [PMID 30277474]; TMEM106B (BioGRID) [PMID 33545068]; TMEM115 (BioGRID) [PMID 33961781]; TMEM164 (BioGRID) [PMID 33961781]; TMEM19 (IntAct/BioGRID/HPRD) [PMID 16189514, 25416956, 31515488, 32296183]; TMEM218 (IntAct/BioGRID) [PMID 32296183]; TMEM222 (IntAct/BioGRID) [PMID 32296183]; TMEM223 (BioGRID) [PMID 33961781].
BSCL2 interacts with TMEM25 (IntAct/BioGRID) [PMID 26186194, 28514442, 33961781]; TMEM41A (BioGRID) [PMID 33961781]; TMEM95 (BioGRID) [PMID 33961781]; TMPPE (IntAct/BioGRID) [PMID 26186194, 28514442, 33961781]; TNS2 (IntAct) [PMID 32296183]; TRAM1L1 (IntAct/BioGRID) [PMID 32296183]; TRARG1 (BioGRID) [PMID 32296183]; TRIM54 (BioGRID) [PMID 31391242]; TSPAN16 (BioGRID) [PMID 33961781]; TSPAN17 (IntAct/BioGRID) [PMID 26186194, 28514442, 33961781]; TSPAN2 (IntAct/BioGRID) [PMID 32296183, 33961781]; TSPAN3 (BioGRID) [PMID 33961781]; TSPAN5 (IntAct/BioGRID) [PMID 26186194, 28514442, 33961781]; TTYH1 (BioGRID) [PMID 33961781]; UPK1A (IntAct/BioGRID) [PMID 28514442]; UPK2 (IntAct/BioGRID) [PMID 32296183]; USE1 (IntAct/BioGRID/HPRD) [PMID 16189514, 29892012, 31515488, 32296183]; VAMP3 (IntAct/BioGRID) [PMID 32296183]; YIF1A (BioGRID) [PMID 33961781]; YIPF3 (BioGRID) [PMID 33961781]; YIPF6 (BioGRID) [PMID 33961781]; ZDHHC17 (IntAct/BioGRID) [PMID 26186194, 28514442, 33961781]; ZDHHC9 (BioGRID) [PMID 33961781]; ZNF572 (IntAct) [PMID 32814053].
BSCL2 is in a complex with AGPAT2 (CORUM) [PMID 25737955]; LPIN1 (CORUM) [PMID 25737955].